Pathway: phosphatidylcholine biosynthesis
Species: Homo sapiens
Database: Biocyc, Enrichment Map gene sets
Identifier: PWY3O-450

Genes (6):
CHKB, PCYT1B, PCYT1A, CHKA, CEPT1, CHPT1
